# auditory receptor cell morphogenesis

Organism: Canis lupus familiaris
Source: Gene Ontology annotations
Aspect: biological process
Evidence codes: IEA electronic annotation

Any process that alters the size or shape of an auditory receptor cell.

Genes annotated directly (1):
- USH1C (USH1 protein network component harmonin): involved in, IEA

Further genes annotated to more specific terms (6):
- PLS1 (plastin 1)
- MYO3B (myosin IIIB)
- CLRN2 (clarin 2)
- TPRN (taperin)
- WHRN (whirlin)
- PDZD7 (PDZ domain containing 7)

Identifier: GO:0002093
Parent terms: is a embryonic morphogenesis; is a cell morphogenesis involved in neuron differentiation; part of inner ear morphogenesis; part of auditory receptor cell development
Child terms with annotated genes: auditory receptor cell stereocilium organization (6)
